# dynein complex

Organism: Candidozyma auris
Source: Gene Ontology annotations
Aspect: cellular component
Evidence codes: IEA electronic annotation

Any of several large complexes that contain two or three dynein heavy chains and several light chains, and have microtubule motor activity.

Genes annotated directly (3):
- CJI97_000097: part of, IEA
- B9J08_000092: part of, IEA
- B9J08_003859: part of, IEA

Identifier: GO:0030286
Parent terms: is a microtubule associated complex; is a catalytic complex
